Organism: Homo sapiens
Source: ChEA3 tissue library, hematopoietic
Content: genes co-expressed with the factor in samples of this tissue

Co-expressed genes (300):
RP11-109P14.2, LYPLA2P2, CES1P2, RP11-330C7.4, HACL1, RASAL2, RP5-1163L11.2, RARRES2P11, UBXN2A, ZNF808, RCC2P7, RP11-728K20.1, RP11-313J2.1, RPL31P41, RP11-126M14.1, FAM81A, MPHOSPH9, RASGEF1B, MYL6P5, EEF1DP3, ETFRF1, ERHP1, RP11-801G16.2, RP11-84O12.2, GALNT10,
CDC42EP2, HEATR5B, FAM135A, TIMM8BP2, ASB10, EPHB1, AC096921.2, MSL3, RPL7P55, THBD, CHKB-CPT1B, DPM1, AC009263.2, DYNLT4, ACTN4P2, RAB33B, EPGN, PDIA5, CES1, PFN1P1, ZBTB10, CPT1B, ST3GAL2, AXL, SMC1B,
USP24, COX20P1, MRM3, CTD-2325K12.1, ZNF146, FUOM, CYP2U1, RBBP9, AC024937.2, LETMD1, MICAL2, ZNF234, KPNA5, ARMCX6, C2orf69P3, LSM1, DMRTC2, RP4-717I23.2, ZNF761, MRPS18C, MTND1P15, MRPS33P2, GPX1P2, XXBAC-B444P24.10, SETP3,
RP11-795H16.2, TRIM24, GART, SCN4B, RP11-445P17.5, RPL12P47, PACC1, STRADA, RP11-463H24.1, RP11-766H1.1, LRIT1, RP11-435F13.2, RP11-191A15.4, NR1H3, RPL10AP3, IMMT, RP11-1023L17.1, RPS15AP36, ZNF886P, AC007679.1, DSE, NDUFV2P1, SLC35B4, RP11-379B18.1, TMEM78,
SOX5P1, RP11-197B12.1, PCDHAC1, RP11-338C15.2, ZNRF3, ARL2BPP10, RP11-132M7.2, ARMCX3, RPL37P25, SMU1, CDC42P3, METTL2A, AC093850.1, PHF5AP1, SRSF6, SCARA5, KRTAP13-2, RP11-647O20.1, RP11-214N16.2, RP1-302G2.5, CTD-2184D3.1, ABCA8, PPM1J, PIGX, CRIPT,
RP11-90E9.1, SHPRH, RP11-21C4.4, BLOC1S4, GALNT16, RP1-15D7.1, CYP51A1P1, BTF3P12, EXTL3, PSMA1, MRPS18CP6, H3P36, NUDT12, BTF3P8, SETP8, PTRH2, DNAAF10, SYF2P2, AVPR1B, GPR171, RP11-747H7.1, WI2-2334D6.1, AC007908.1, COX7B, AC094019.4,
ANKRD31, RP11-498D10.8, RPL13AP20, ZAR1L, RP4-669P10.19, RP3-340H11.2, POLR1B, AL353898.1, RP11-359B20.1, TMSB10P1, CTC-250P20.2, CCDC27, SNX5P1, DHRSX, SMURF2P1, CCNI2, SCNN1D, INGX, SAA2, RPL7P27, FAM76B, PDSS1P2, RP11-55K22.2, RP11-440E5.1, KRT18P2,
RP1-127B20.4, GFOD3P, RP11-1137G4.5, RP11-453E17.4, RPS24P8, NDUFS5P1, SLC29A4, CYP51A1, NOL10, COL4A3, TMEM244, AC009299.5, FMO3, CTC-232H10.1, RRN3P1, CCDC50, CAGE1, CTD-2158P22.1, KRT18P60, CD69, HMSD, ANKRD36, MCCC1, IPO7P2, TMEM214,
RP11-125O5.2, FKBP1C, SUSD4, HMGB1P20, EXPH5, RP11-364B6.2, HMGB3P14, PNPLA5, SMIM26, FNDC9, CCDC175, MRPL37P1, SNRPEP5, AC093698.1, CIB2, CGA, RP11-16F15.2, TCP11L1, CTB-52I2.4, ZNF286B, RP11-355O1.7, SUB1P1, CEACAM5, RP1-102E24.1, RELCH,
NUCLEOLINP1, DRAXIN, NOL11, MCMDC2, DNAJC7, SLC9A7P1, NUDT5, EEF1B2P3, COX6B1P1, FLJ42102, RPL13P6, SLC7A14, RPS18P12, EPB41L4A, ZDHHC8BP, RPL21P11, BOLA2P2, IQANK1, RP11-57G10.1, AKAP6, CEP126, RP13-198D9.4, AC016712.2, RP11-69L16.5, RP11-267J23.1,
ZNF625, SCLT1, ZNF396, RP11-621K7.1, PRH1, LANCL3, ADGRA3, NUP35, ZNF662, AC074019.2, RP11-864G5.1, IGHVII-20-3, RP11-264F23.1, ME3, CTD-2666L21.2, RPS3AP44, TRIM45, RO60, PLAGL1, SPATS2L, ELF5, SHE, CATSPERB, PIPOX, IRGM,
STAMBP, LL22NC03-23C6.12, EPM2A, MEMO1, NOTCH4, PPIL6, ANO6, RP11-597G23.1, DPPA2, NPHP1, RPL35P2, C4BPA, MALT1, RP11-162A23.5, RPL23AP2, ABCB5, HNRNPKP3, SERINC5, BANF1P2, PPP2R5C, NFE2L3, LY6K, CNEP1R1, RIMS2, RPL7P6

Transcription factor: ZZZ3 (zinc finger ZZ-type containing 3)
